microRNA set: germ cell development
Species: Homo sapiens
Database: miEAA, miRPathDB GO Biological process mature

microRNAs (4):
hsa-miR-126-3p hsa-miR-181a-5p hsa-miR-196b-5p hsa-miR-199a-3p
